Organism: Gallus gallus
Source: Gene Ontology annotations
Aspect: cellular component
Evidence codes: IEA electronic annotation

Genes annotated directly (1):
- ITPR1 (inositol 1,4,5-trisphosphate receptor type 1): located in, IEA

Further genes annotated to more specific terms (1):
DMTN

GO term: platelet dense tubular network
A network of membrane-bounded compartments found in blood platelets, where they regulate platelet activation by sequestering or releasing calcium. The dense tubular network exists as thin elongated membranes in resting platelets, and undergoes a major ultrastructural change, to a rounded vesicular form, upon addition of thrombin.
Identifier: GO:0031094
Parent terms: is a intracellular membrane-bounded organelle
Child terms with annotated genes: platelet dense tubular network membrane (1)
